# canalicular bile acid transmembrane transporter activity

Organism: Homo sapiens
Source: Gene Ontology annotations
Aspect: molecular function
Evidence codes: IBA biological aspect of ancestor; IDA direct assay; IEA electronic annotation; IMP mutant phenotype; ISS sequence or structural similarity

The directed movement of bile acid and bile salts out of a hepatocyte and into the bile canaliculus by means of an agent such as a transporter or pore. Bile canaliculi are the thin tubes formed by hepatocyte membranes. Bile acids are any of a group of steroid carboxylic acids occurring in bile, where they are present as the sodium salts of their amides with glycine or taurine.

Genes annotated directly (1):
- ABCB11 (ATP binding cassette subfamily B member 11): enables, IMP PMID:22262466; IMP PMID:24711118; IDA PMID:32203132; ISS; 2 more

Identifier: GO:0015126
Parent terms: is a bile acid transmembrane transporter activity
